Set: frontal lobe
Species: Homo sapiens
Database: Harmonizome dataset TISSUES Text-mining Tissue Protein Expression Evidence Scores
Description: Front part of the brain, involved in planning, organizing, problem solving, selective attention, personality and a variety of higher cognitive functions including behavior and emotions. (BRENDA Tissue and Enzyme Source Ontology, BTO_0000484)
Set type: tissue
Association: protein-tissue associations from automated text-mining of biomedical literature
Measurement: association by text-mining

Genes (1644):
BDNF, TH, FOS, HTR1A, PVALB, CHAT, COMT, CALB1, CALB2, SLC6A4, DRD2, ACHE, GAD2, GRM2, DCX, GAD1, CNR1, SYP, RBFOX3, GFAP, NPY, CRH, CHRNA4, NGF, TAC1,
DRD4, SST, MAOA, CREB1, GRIA1, RELN, NTS, SMUG1, CCK, MFGE8, GRM5, NPS, GRIN2B, MAPT, SLC6A2, NRG1, CA4, GRM1, GRIN2A, NR3C1, TPH1, SLC6A1, APOE, GNRH1, NES,
NGFR, CORT, GJD2, MAOB, DISC1, PDYN, MAP2, SLC17A7, PAX6, NCAM1, OPRM1, ADRA2A, SLC1A2, PSEN1, ADCY2, ANOS1, HCRT, SACS, SYN1, TAP1, GAP43, APP, HTR3A, DBH, BCHE,
POMC, RGS4, DAD1, GLUL, GABBR1, CRHR1, PENK, TPH2, MECP2, TRH, HTR2C, NTF3, PROKR2, SOD2, TECTA, GRM7, CA13, GRM3, ENO2, CASP3, HOMER1, GRIA4, GAL, SLC18A2, DDC,
DRD1, FAAH, GRIA2, ERBB4, OLIG2, TBR1, RCVRN, MEA1, SYN3, ASCL1, ARC, SLC1A3, GDNF, PRNP, SYN2, ADCYAP1, DTNBP1, EGR1, SLC17A6, FOSB, CALM2, CALM3, CALM1, ADAMTS2, SLC18A3,
GRIN2C, SDF4, GSX2, GPHN, PPP1R1B, FGF2, SLC6A3, TACR1, NEUROD1, C9orf72, SLC17A8, NRGN, NR3C2, PROK2, CAMK2G, SEMA3A, GPX4, MARCHF7, GPX5, GPX1, OPN4, HTR2A, PDE4A, CDK5, DECR1,
TARDBP, ABAT, CNTF, INS, STX1A, GRIK1, FMR1, NTN1, AKT1, FGFR1, DRD3, IL1B, GRM4, NCS1, MBP, AIF1, PPP1R9B, CHRNB2, ISL1, ACD, ROBO2, CALY, DSCAM, GSK3B, EMX1,
VIP, GDF5, TAGLN3, EMX2, OXTR, SLC32A1, DCC, CAT, IGF1, GALR2, GRIN2D, CARTPT, NEUROD4, GRN, GLB1, DNTT, PTK7, HOMER2, CC2D1A, JUN, SCGN, SUCLG2, CPLX1, PNMT, TMTC1,
MAP4, TACR3, AADAT, FOXN4, RAB3A, PREP, SCN8A, NRCAM, RGS7, NPFF, DAOA, BAX, PNOC, IMPA1, ESR1, MTOR, BSN, SHH, GALR1, DLX1, CNTN2, PDE4B, GABRB2, DLG4, RHO,
MAP1B, H3-7, INA, DMD, CHRM1, H3-3B, H3-3A, SNCA, ATOH7, NTF4, HLA-DOB, DNM2, NDUFB11, SYT1, EIF2AK3, RICTOR, HTT, GRIN3A, VSX2, PCDH11Y, BACE1, GLRA3, GALR3, MME, VLDLR,
ACTB, SLC1A1, CHRNA5, NEUROD2, RTN4, PCNA, PCDH11X, ACTG1, DNAH8, COPS2, DLST, GNAQ, DEAF1, PTGS2, LSAMP, PSEN2, GLS2, CCKBR, SRR, LHX5, CPLX2, DNMT1, BARHL2, SP8, MAPK3,
HSPA4, GUCY2C, PRL, NPR1, AQP4, DLX5, ESR2, GPSM1, GLRA1, S100B, MARCKS, FGF17, SCO2, ADRA2C, MGAM, CAMK2A, EIF4G2, SLIT1, CHRNA7, FABP7, GSR, GJC1, KCNJ4, RNASEH2A, SYT10,
CA1, NPPA, DHX9, DPYSL2, GCG, HTR5A, SEMA3F, NRG3, NDUFV2, SP4, SCG2, DRD5, IMPA2, CNP, POU4F1, QPRT, NEFH, DNAAF10, CNGA2, PSENEN, CHRNA2, GRIA3, HCN1, HRH1, SLC7A11,
HDAC9, MAPK14, TSPO, CSTB, KCNS3, PER2, GLS, NRP2, ALB, HNMT, CA14, PCLO, TNC, SHC3, APLP1, NPAS4, DNPEP, LHX2, DBN1, PYY, CRMP1, HDAC2, NECAB1, RASGRF1, COX5A,
NRP1, PTF1A, IDH1, PHF1, SNAP23, CNOT2, CAMK4, THY1, PRSS3, TRHDE, TP53, CTBS, CDH2, TNF, AUTS2, FKBP5, NR4A2, POU4F2, RACK1, CNIH4, GPM6A, NCALD, OPRK1, CPNE6, ASTN1,
SSTR3, NCAN, CALCA, CC2D1B, ELOVL5, KIRREL2, ST8SIA4, LRRC37A2, EPHA5, DCAKD, FABP3, NEUROG1, PER1, GRIN1, BRD1, AGAP2, OXT, FOXP2, NOS3, SNAP25, APLP2, PCP4, CRYAB, TUBA1A, INSR,
FUS, GAPDH, FTL, FGF1, BHLHE22, CS, PLCB1, NTSR1, DGKG, ACE, FTH1, PROX1, GABRA2, LY6G6D, LY6G6F, TMEM40, MAP1A, CAMK1G, GUCY2D, FYN, CA12, FEZF2, PDE10A, EFS, KCNA2,
GSTA3, GSTA4, GSTA2, FKBP4, GRM8, LEP, GSTA1, CACNA1C, UCN, KCNA1, ADRA2B, RB1, YWHAH, UBE3A, ADRA1D, PLAT, DLG3, MMD, OR6Y1, PDLIM5, CAMK2B, ODC1, CNTNAP2, SEMA6A, AP2B1,
EFHD2, VAPA, PTPA, ALPP, TET3, KCNC4, AVPR1B, KIRREL3, CNTFR, OR52L1, OR2J3, OR2J4P, ALPL, TFAP2A, NEFM, GRP, NOTCH4, ZNF326, GABRA1, ENO1, FUT4, NTM, NRN1, ITPR1, DAO,
CREB5, ASB16, OPA1, NSMF, ADCY3, MTR, RGS10, HCRTR1, NDUFV1, DES, KYAT1, ALPG, FEV, LRP8, ZNF804A, DPYSL3, DBI, CHD7, ITPR3, FN1, HDC, NPSR1, AVP, CBS, NSF,
CPNE5, LRRK2, LRRC37A3, RTL9, KCNC1, LRRC37A, IL6, NOTCH1, AARS2, PGPEP1, MRPS7, NEUROG2, MAB21L2, CTSD, CD4, NPY2R, NOL8, HSPA9, MMP9, KLK4, LEPR, SYT2, VEZF1, ANAPC7, ZNF227,
SNCB, FGF8, UMODL1, DPP7, HTR4, ERBB3, DLG1, GNRH2, PLA2G1B, DARS1, GNRHR, CDH8, CNIH1, TMEM245, RTN4R, XPNPEP1, NRTN, RPGR, PRKAR2B, CDH4, CA3, WIZ, CFDP1, PDE4D, SPTBN4,
MNX1, SV2B, CSNK1G1, VAMP2, NTRK2, PJA2, OR2L13, CHRM2, LHX6, GABRB3, ADORA2A, SSTR2, VEGFA, NLGN1, SEMA7A, RNASEH1, GRID1, EGR2, NPTX2, TRPV1, PRKN, MAS1, GYPE, SULT2A1, MDK,
NOTCH3, GJA1, OR5AN1, FKTN, TMEM237, KIF5C, CTBP2, UNC13C, TOMM40, WDR41, CHGB, ISL2, OTX2, KCNH5, ALDOC, CHRNB3, APBB1, AR, GNA15, SRC, ACO2, ADRA1A, HSPA8, SSTR4, NEO1,
HGFAC, STMN2, CNTN4, RGS2, IGKV1-17, GNA11, DRAXIN, TAS2R5, MGLL, DNM1, SEMA3B, SP6, IDE, OPRL1, DUSP8, ELAVL3, DSCAML1, DVL2, CHGA, PEX19, PPFIA3, SNAP91, ADORA1, SEMA3G, SYT17,
LGALS1, LINC01551, LHX9, FADS1, SLC30A3, APOL2, PTEN, SORL1, RGS8, OLFM2, DVL3, JPH3, ROBO1, CSN1S1, CABP5, RET, GPR62, EPHA6, DORIP1, APBB3, KLF7, DNMT3A, DCP1B, TMEM106B, PLXNB2,
EGR3, RBM27, DAG1, RPGRIP1, UNC13B, RLBP1, APOD, NFASC, RSRC1, PLA2G4A, DNAJC5, EFNA5, ELP1, SYT3, UBB, LIPF, NDRG2, ATP6V0E1, NDUFA1, SYNPR, NAA50, NEUROD6, ADA, VGF, OR11H1,
NECAB3, DLX6, CHRNA6, CHST3, CPLX3, TAS2R13, NUDT4, PTPRD, PRSS21, LHB, DLD, DGCR8, CDC5L, FEZF1, EPHB3, OPCML, IL1R1, SLC5A7, GATC, VAMP1, ROBO3, FOXG1, UCHL1, S100A6, GSX1,
NPPC, SOX2, GAK, CNOT1, RIPK1, CSAD, NGB, SLC6A15, PLXNA2, DLAT, CAMK2N2, CNIH2, HTR1F, PTGDS, NOS1, NPAS2, TACR2, ST8SIA3, SSTR1, STAM2, STXBP1, ANKK1, CXCL12, TLR4, RANBP3,
CD68, NAPEPLD, CPN1, UBC, KLK15, ZFYVE1, CCDC88A, HIVEP2, KCNJ10, RHBDL3, GPR45, TRPC4, ELANE, CLIP1, ITGAM, PPFIA1, MAB21L1, TYROBP, RPS27A, L1CAM, SCN3A, MDH1, IGF1R, MAPKAPK3, MCHR1,
PRKCI, GOT2, SERPINE2, WWC1, HRH3, SULT1A4, TPBG, ADRB1, SULT1A1, GJB6, B3GAT1, SLC6A17, GLI3, UQCRC2, OXR1, NTN4, SALL3, TRPM5, SRPX2, P2RX2, LYRM4, HP1BP3, VIM, EGFR, DDO,
EFNB3, ANPEP, RBM4B, NR2E1, GRIK4, LAP3, FAHD1, MAPK8, GNRHR2, MEIS2, CRHR2, CNTNAP4, ASPNAT, TNR, TNPO1, RPS6KB1, IL1RN, PCDH10, TAS2R50, SRSF10, SLC12A5, MDH2, AKR7A2, GLRA2, EFNB1,
RPS6KA1, AMBRA1, ADNP2, CPE, CHRFAM7A, NDP, CCKAR, NACC1, PPY, ABCA8, OXA1L, KCNK9, CRYGD, TIPARP, HCRTR2, GPRC5D, GPRIN3, TSC2, KCNA6, NUMBL, KMO, TULP2, FAT3, HK1, PNMA2,
HCN2, HMSD, WFS1, HCN3, FIS1, HTR1D, TAC3, ITGA2, CDH6, RGS17, FADS2, PITX3, CNTN6, GNGT2, SLC6A7, MARCKSL1, TSPAN5, PQBP1, CYP2B6, UBE2K, CACNA1B, EPHA4, BCL2, B3GNT1, PPP1CA,
THOP1, P2RX7, TMEM50B, CNTNAP1, OLFM1, BCS1L, PRIMA1, TMEM11, ECI2, DUSP6, NTNG2, NEFL, ZIC1, MC1R, GRID2, GALC, CAPN14, GAN, DNMT3B, SERPINI1, STX1B, CYP2C19, AFG3L2, TPM1, MCM8,
SLC9A4, TRPC5, PPP3CC, TNFRSF19, GFRAL, MIR137, KIAA0319L, SPG11, KCNV1, UBE2S, ATXN3, MAG, ZFAND3, PDE1C, RNPEP, CALR, GABRR1, RPP25, OPN5, TGFB1, ASIC1, TBX1, CPNE4, NTSR2, CIRSR,
CCDC68, LPP, TFIP11, NMB, PANX2, SLC2A1, PARP1, DIO2, SRRT, SV2C, CDCA7L, CARD17P, ADGRA1, ENPEP, UAP1, GPR82, PFAS, SERPINA13P, PCDH17, KIF17, SOX10, RDX, UNC5C, CKAP2, MMP2,
IDO1, CSPG5, GPR6, RTN4RL2, BMP4, YWHAQ, POLR2A, GABRA5, GPR39, NT5E, RGS7BP, SCN10A, PTPN12, CX3CR1, EIF4G3, MYH10, UQCR10, PTGES3, PCDH9, SIGMAR1, PAH, GPR63, FXYD1, TUBA1C, MAPK12,
RORA, PAF1, KIFC2, RPGRIP1L, RXFP3, ACP3, DYNLL2, GCH1, SGCE, PTPN11, KCNJ2, ENSA, IRF6, AK3, G6PD, MAP2K1, ATP1A3, FOXJ1, OTX1, MT1X, PER3, ARVCF, GPR37, SLC1A6, GHRH,
KRT31, HSD11B2, PSMB4, MORC1, DERL3, KISS1R, LMO3, PUS10, SCN1B, CGA, HPCA, NRXN1, TENM4, OGG1, QKI, ANKRD54, NECAB2, INPP5F, BCL2L1, APPL1, NEU4, SEMA4C, RASGRF2, COL27A1, RXFP4,
IGF2, HSPA1A, EGR4, GOT1, SEPTIN5, CTSS, CHRNB4, RAC1, PPP3CA, CLU, WNT1, TAS2R10, KCNQ2, MOBP, TXNL4B, NF1, RAP1GAP2, CHRAC1, KLF10, RNF180, EML5, EDA, PURA, ARRB2, HMOX1,
HCN4, SUGT1, MAP3K15, CTSC, PLP1, UBQLN1, SNCG, ATP2B2, PPP4C, GNB4, XRCC6, ANK3, PRODH, GPR61, NDUFA10, PPP1R16B, ABHD16A, RGS14, ADH7, OPN3, NPR3, RBM10, TMEM59, KCNJ11, RUNDC3A,
PPM1B, MED27, FTO, IFITM3, GPR55, RIT2, TRIM26, PALMD, IFNB1, DHRS9, ANK1, CRADD, FAT2, GRK2, PPP2CA, ABR, GHRL, GRINA, FGF5, IL1A, CASR, MARK1, HAND2, SLC30A1, CKMT1B,
EFHC1, MT1M, CREM, DIO3, ADH1A, SHMT1, PPIA, PGK1, RBM4, HINT1, ADRA1B, FGFR2, CCR5, IGFBP5, SNRNP70, FTCD, RASGRP3, HMOX2, LHX1, EPHB2, GNB1L, ABI3BP, KIF14, AGBL4, LRATD2,
NXPH1, PPM1F, NTNG1, NRG2, PLXNA4, KCNH6, RND3, TRPC1, UGT2A1, CNGA3, TFAP2E, GFRA1, GABARAPL2, NENF, B4GALNT1, ZIC4, GML, ARHGEF9, SLC29A4, PHF6, FAT4, PLXNA3, MRI1, HRC, CEP290,
TSHZ1, PAGE5, DKC1, RBMS1, TMOD1, PRSS50, TRPM4, BORA, KIN, RERG, TRPM1, PHIP, PTPRO, LRRC3B, PCSK7, LAMB2, VAX1, PLXNA1, ULK1, KLHL2, SOCS2, PIRT, SALL1, KARS1, CDK5R2,
SCRG1, SDK2, BLNK, CPA1, NR2C2, CYTH4, POU3F4, ERG, KCNT2, IQSEC1, HMGN3, FJX1, GPRC5C, CPLX4, STAU2, HAP1, POU4F3, CTXN3, MEGF11, YES1, GCDH, NPAT, NKAP, SLC7A3, CD9,
PITPNM2, PAX2, LMLN, BHLHE23, DYNLT4, EOMES, CDH7, ACP2, PANX1, NLGN2, CTXN1, KCNH4, KAT6B, FLI1, ADAM21, GCGR, WASF3, BLOC1S6, OMG, ATP2B3, CABP2, CDH19, PPP1R17, RAB15, MCM2,
DNASE2, PLCD1, DMPK, FANCL, TRA2B, TBX21, RBM3, SELENOM, BCLAF1, PTH2R, LHX3, RBMS2, KIRREL1, CERKL, EFNA3, MED14, GABARAP, VSX1, PTH2, SRSF5, TP53INP1, DYSF, SPON1, AQP1, SDK1,
COL9A1, PSPN, FGF9, MCOLN1, MCM7, PSAP, SOX1, PSIP1, LIN7A, ATP2B1, KLF6, PTPRZ1, UCHL5, MMP8, PCSK6, CCR3, TRNAU1AP, NPBWR1, OR13H1, SPRY4, ENTPD2, MCF2, FAT1, AGRN, CNNM2,
COL11A1, KCNJ16, LRP5, GPAA1, DYNLRB1, SEMA3C, KCNC2, FXN, GPR85, CAMK2D, NPW, FAU, TIE1, JAML, STAU1, DOCK11, CHRM3, NQO2, ZMYND19, RAPGEF2, ADAT2, CSMD1, RAB18, SEPTIN6, CACNG7,
ADARB2, MBNL1, CDKN2D, SV2A, SNRNP40, CCNG1, UTP3, ELSPBP1, CARNS1, SLC39A6, CAMP, CDK17, THUMPD1, COQ2, SYVN1, AHSG, GRB10, GPR19, KISS1, ACVR1, EFEMP1, HDX, TRAF2, SRMS, TBCE,
MYBPC3, SATB1, WNT4, CDC37L1, HTRA3, PPP6C, TULP3, HIP1, PPP1R10, NPB, PCDH7, KAT2B, JAKMIP1, ARTN, RLN3, PPP5C, GMIP, PPP2CB, PHF12, ARHGAP33, SLC43A2, FOXB1, SOX13, MDGA2, GIGYF2,
PAM, PPEF1, STRN4, IGSF8, SMARCC1, LTA4H, SLCO2A1, FLCN, PRUNE2, PPP1CB, CDKL2, BCL11B, SLC30A4, GRIP2, SIAE, CLCN3, PCDH1, LILRA3, ARX, NDUFA9, SRP54, LIFR, PPP3CB, PKD2, LMNA,
SNN, HYCC1, ATXN7, MSN, NPTN, UBD, PTGES, SELENOT, TOLLIP, SCNN1A, RTN1, TERT, HOXD8, VCAN, ST8SIA6, PRKG2, DHTKD1, PTGES2, PPP1CC, SIX2, MYO6, NCF4, HEXA, CLMN, CDHR1,
OSM, PCDH20, NT5C2, HSBP1, CCND2, CADPS, FRY, OR51E1, CEBPZ, MECOM, IGFBP4, PALM, PIK3IP1, P3H1, NOG, MED12, MATN2, TNPO2, TUBB2A, SRSF2, RAB3B, ADAR, PDE8B, LRCH4, EBF3,
SULT4A1, CAMKK2, PAX7, MUSK, FGD4, AARS1, LMO1, ZIC3, RORB, SMARCAD1, ZNF347, BBX, CNGA1, RTN4RL1, TLE4, CXCR4, B3GLCT, EZR, ADAM2, TUBB, NEIL2, HOXC4, HAAO, ATP10A, NPVF,
EPGN, MMP16, TAF12, SYT9, SDHA, TYRO3, CD200R1, NELFE, MAPRE3, CYP1A1, BRI3, HYLS1, C3AR1, ICAM5, RNASET2, TTC8, PLXNC1, P2RX1, P2RX3, SLITRK1, ATRN, CEND1, MET, SLC13A5, SIX6,
NCOA2, SYCN, PCDHGA10, RBP1, NLGN4X, RCAN2, RFX1, NCDN, TRPC7, POMGNT1, PPM1A, PLAUR, EMG1, BYSL, RPN1, PPL, SERPINF1, SULF2, CLEC2B, CHST15, PLCL1, NAA10, ATP12A, NID2, FRMD3,
ATP4A, TP53BP2, RND1, FEN1, GPRC5B, SLC9A1, SLC2A8, SH3BP5, NCR3, MMUT, XRN2, SLC30A7, INSM1, BCR, FICD, GNB3, AP1M2, LIN7C, NDUFA12, FAF1, MGAT4C, WDR36, AP2M1, TLR7, CHD4,
HDAC3, CNST, ONECUT2, RDH5, ARFRP1, WAPL, TENT2, CYBA, HMGN2, MYO10, MEGF10, CD3D, ZFPM2, PCDH8, PEG3, RPS9, CD200, CRX, SEC24C, SEMA3E, CDH23, SLURP1, SBNO2, NTHL1, GNAT1,
SNED1, ARF4, SULF1, AKAP9, DPP10, SLC22A3, PTN, CX3CL1, SGK1, TPST1, SATB2, SLC2A3, PLSCR4, RPL4, GDF1, NR4A1, RBPMS, CUX1, DLK1, POU6F2, MAPK8IP3, SMOX, GABBR2, ALDH1L1, TLK2,
SLC6A11, TSC22D3, WDFY2, MAP2K4, CAPZA2, GBX2, TRIM5, CHI3L1, BAG3, ARL4D, LXN, SMTNL1, RBPJL, DDB1, SOX5, P3H4, KLF11, CDC42BPB, TGIF2, FKBP1A, PIP4K2A, ATP6V0C, GCC1, DNAAF11, PDHB,
LIPC, BOD1, MATN3, RAPH1, MIP, LCAT, CACNA1G, GZMK, DHH, SLC4A10, ACVR2A, SIRPB1, BARHL1, ADAM10, DGKH, FXYD2, IER5, RGS6, PITPNM1, TRHR, RAPGEF6, CDNF, CLIC6, TBP, BTNL2,
STS, CCNA1, MRC1, SERPINA3, TPT1, AMPH, ATP5F1D, FAIM2, ICA1, GPRC5A, NEU1, NDEL1, GDF10, SRRM1, LAX1, CLCA4, SDC2, TAAR1, THAP1, SNX5, PCMT1, CLOCK, ASL, PPP2R2C, SGSH,
MGP, HHIP, HMMR, ANP32A, EEF2, ACSL6, PRPH2, PRCD, DPY30, ATOH1, HNRNPH2, MPV17, STX4, LPAR2, SGPL1, GSTP1, MCPH1, PDCD10, CABP1
